pheromone induced dauer formation variant
Caenorhabditis elegans, WormBase phenotype annotations

Animals exhibit variations in the entry into the dauer stage when exposed to concentrations of chemicals that induce dauer formation in control animals.

Identifier: WBPhenotype:0000132
Parent terms: is a dauer induction variant
Child terms with annotated genes: pheromone induced dauer formation enhanced (15); pheromone induced dauer formation defective (32); dauer pheromone sensation variant (4)

Genes whose perturbation gives this phenotype (19):
- che-12 (Crescerin-like protein che-12): (allele) WBPaper00049337
- D2092.13 (ncRNA): (allele) WBPaper00049337
- daf-16 (Forkhead box protein O): (allele) WBPaper00002914
- daf-22 (Non-specific lipid-transfer protein-like 2): (allele) WBPaper00052972
- daf-9 (3-ketosteroid oxygenase;Cytochrome P450): (allele) WB:WBVar00143981
- gpa-3 (Guanine nucleotide-binding protein alpha-3 subunit): (allele) WBPaper00035254
- maco-1 (Macoilin): (allele) WBPaper00049337
- qui-1 (Protein qui-1): (allele) WBPaper00049337
- R13H8.3 (ncRNA): (allele) WBPaper00002914
- R13H8.4 (ncRNA): (allele) WBPaper00002914
- R13H8.5 (ncRNA): (allele) WBPaper00002914
- R13H8.6: (allele) WBPaper00002914
- scd-2 (ALK tyrosine kinase receptor homolog scd-2): (allele) WBPaper00032073
- srbc-64 (Serpentine Receptor, class BC (Class B-like)): (allele) WBPaper00035254
- srbc-66 (Serpentine Receptor, class BC (Class B-like)): (allele) WBPaper00035254
- ttbk-3 (non-specific serine/threonine protein kinase): (allele) WBPaper00049337
- ttbk-4 (non-specific serine/threonine protein kinase): (allele) WBPaper00049337
- ttbk-5 (non-specific serine/threonine protein kinase): (allele) WBPaper00049337
- ttbk-7 (Protein kinase domain-containing protein): (allele) WBPaper00049337

Further genes annotated to more specific terms (43):
unc-17 ogt-1 flp-2 sdf-9 fbxl-1 F02E8.9 ttx-1 W07E11.1 daf-37 flp-25 flp-8 flp-34 cha-1 flp-26 egl-40 ins-35 21ur-13012 flp-1 21ur-2713 flp-10 sbt-1 unc-104 flp-21 flp-17 num-1
egl-4 ncr-1 hsd-1 hen-1 rict-1 che-1 unc-60 shk-1 glc-4 21ur-7573 flp-6 ins-23 21ur-12283 flp-11 npr-39 flp-18 oga-1 strm-1
